microRNA set: CCL26
Species: Homo sapiens
Database: miEAA, miRTarBase mature

microRNAs (2):
- hsa-miR-25-3p
- hsa-miR-335-5p
